Organism: Homo sapiens
Source: TFLink, small- and large-scale evidence

Targets (122):
ABITRAM ALDH1A2 ARID1A ARRDC3 ASCC1 ASPHD2 ATP2B4 ATXN7L1 BACH2 BDNF BFSP1 BMPR1B BRF2 BTN2A2 C6orf58 CCDC192 CCDC66 CCT6B CD4 CDC42SE1 CDK2AP1 CLIP1 CNOT2 CREBBP CREM
CRTAP DCP1A DLC1 DLEU1 DNAJC6 DRG2 DSTN DUSP6 ECD EIF4G3 ELP1 EME1 ENAH F2RL1 FAM149B1 FARP1 FEM1C FOXM1 FRMD4B GABPB2 GSK3B GSTCD H4C1 HBP1 HMGB1
HOXA5 HOXB3 HSD17B12 ICAM4 IFNAR2 INTS12 ITPRIP KAZN KCNK1 KDM1A KDM3A LIMA1 MECOM MED24 MLLT3 MRPL27 MRTFA MTCL3 MTLN MVB12B MYLK NCKAP5 NFATC2 NFKB1 NSL1
NSMCE2 NXN PAPLN PARK7 PCLAF PDE4D PITPNM2 PTPA RERE RFX3 RHOBTB1 RTN4R SCRN1 SEMA6A SIPA1L3 SLC25A16 SLC35A1 SLC38A2 SPPL3 SPRY2 SUN1 TATDN3 TBCA TBCD TGIF1
TIPRL TLK2 TM7SF3 TMEM147 TMEM248 TPX2 TRIP4 TRMT1 TSPYL4 TTC23 TTC5 VCPKMT VWA8 WDR26 WDR62 YBX3 ZBTB35 ZCCHC9 ZDHHC12 ZNF217 ZNF460 ZNF608

Transcription factor: ZSCAN5C (zinc finger and SCAN domain containing 5C)
